microRNA set: Abt1
Species: Mus musculus
Database: miEAA, miRTarBase mature

microRNAs (3):
- mmu-miR-3093-3p
- mmu-miR-339-5p
- mmu-miR-3971
